ACE
Homo sapiens, Harmonizome dataset Pathway Commons Protein-Protein Interactions

angiotensin I converting enzyme. This gene encodes an enzyme involved in catalyzing the conversion of angiotensin I into a physiologically active peptide angiotensin II. Angiotensin II is a potent vasopressor and aldosterone-stimulating peptide that controls blood pressure and fluid-electrolyte balance. This enzyme plays a key role in the renin-angiotensin system. Many studies have associated the presence or absence of a 287 bp Alu repeat element in this gene with the levels of circulating enzyme or cardiovascular pathophysiologies. Multiple alternatively spliced transcript variants encoding different isoforms have been identified, and two most abundant spliced variants encode the somatic form and the testicular form, respectively, that are equally active. [provided by RefSeq, May 2010] (NCBI Entrez Gene Database, 1636)

Link: http://www.ncbi.nlm.nih.gov/gene/1636
Set type: interacting protein
Association: protein-protein associations from low-throughput or high-throughput protein-protein interaction data
Measurement: association by data aggregation

Genes (9):
ACTB AGT AGTR2 BDKRB2 COMT CSNK2A1 LMNA MYH9 UBC
